trichotillomania
Mus musculus, Rat Genome Database disease ontology annotations

An impulse control disorder that involves the uncontrollable plucking of ones hair.

Identifier: DOID:0050587
Synonyms: trichotillomanias; TTM
Parent terms: is a impulse control disorder
Evidence codes: IAGP association of genotype and phenotype; ISO sequence orthology

Genes annotated directly (7):
- Slitrk1 (SLIT and NTRK-like family, member 1): ISO from CTD; ISO from OMIM; ISO from ClinVar PMID:25741868
- Hoxb8 (homeobox B8): IAGP from MouseDO; ISO from CTD PMID:11779477
- Mto1 (mitochondrial tRNA translation optimization 1): ISO from ClinVar PMID:22608499
- Prss12 (serine protease 12 neurotrypsin (motopsin)): ISO from ClinVar PMID:25741868
- Cpap (centrosome assembly and centriole elongation protein): ISO from ClinVar PMID:15793586
- Pcdh19 (protocadherin 19): ISO from ClinVar
- Ptch1 (patched 1): ISO from ClinVar PMID:25637381
